# factor V atlanta bleeding disorder

Organism: Homo sapiens
Source: GenCC gene-disease validity submissions

Genes (1):
- F5 (coagulation factor V): supportive (autosomal dominant, Orphanet) PMID:33773040

Identifier: MONDO:0035759
